GO term: positive regulation of mitochondrial fusion
Species: Arabidopsis thaliana
Database: Gene Ontology annotations
Description: Any process that increases the frequency, rate or extent of merging of two or more mitochondria within a cell to form a single compartment.
Identifier: GO:0010636
Parent terms: is a regulation of mitochondrial fusion; is a positive regulation of organelle organization; is a positive regulation of developmental process
Regulates: positively regulates mitochondrial fusion
Aspect: biological process
Evidence codes: IMP mutant phenotype

Genes annotated directly (1):
- NOXY38 (tetratricopeptide repeat (TPR)-containing protein): acts upstream of or within, IMP PMID:25165398
